Organism: Danio rerio
Source: Gene Ontology annotations
Aspect: biological process
Further genes annotated only to more specific terms: 578
Evidence codes: IBA biological aspect of ancestor; IEA electronic annotation; IMP mutant phenotype

Genes annotated directly (7):
- akap12b (A-kinase anchoring protein 12b): acts upstream of or within, IMP PMID:17575056
- alms1 (ALMS1 centrosome and basal body associated protein): acts upstream of or within, IMP PMID:31220269
- disp1 (dispatched RND transporter family member 1): acts upstream of or within, IMP PMID:15110707
- fgf8a (fibroblast growth factor 8a): acts upstream of or within, IMP PMID:15932752
- ptf1a (pancreas associated transcription factor 1a): acts upstream of or within, IMP PMID:15031114; IMP PMID:15183727
- quob (quattro b): acts upstream of or within, IMP PMID:15380064
- tbx5a (T-box transcription factor 5a): acts upstream of or within, IMP PMID:21982178

Genes annotated directly: involved in, IBA (7):
asxl2, foxf1, foxf2b, meis2a, pbx1b, pbx2, pbx3a

Genes annotated directly: involved in, IEA (14):
cdh2, col9a1c, dsc2l, fat3a, fat3b, fbn2, fbn3, lama5, myo7aa, myo7ab, pitx2, si:dkey-30c15.12, sned1, tgfb3

GO term: animal organ morphogenesis
Morphogenesis of an animal organ. An organ is defined as a tissue or set of tissues that work together to perform a specific function or functions. Morphogenesis is the process in which anatomical structures are generated and organized. Organs are commonly observed as visibly distinct structures, but may also exist as loosely associated clusters of cells that work together to perform a specific function or functions.
Identifier: GO:0009887
Parent terms: is a anatomical structure morphogenesis; part of animal organ development
Child terms with annotated genes: heart morphogenesis (168); specification of animal organ axis polarity (1); specification of animal organ position (3); gland morphogenesis (6); odontogenesis (17); skin morphogenesis (3); embryonic organ morphogenesis (326); muscle organ morphogenesis (16); animal organ formation (20); skeletal system morphogenesis (182); swim bladder morphogenesis (4); brain morphogenesis (19); trabecula formation (2); bone morphogenesis (33); lung morphogenesis (1); cartilage morphogenesis (22); kidney morphogenesis (39); pancreas morphogenesis (2); mesenchyme morphogenesis (7); sensory organ morphogenesis (231)
